Organism: Homo sapiens
Source: Enrichr library Elsevier Pathway Collection
Set type: genes taking part in a curated pathway
Resource: http://www.transgene.ru/disease-pathways/

Genes (49):
- ABCB6 (ATP binding cassette subfamily B member 6 (LAN blood group))
- ABCC5 (ATP binding cassette subfamily C member 5)
- ACHE (acetylcholinesterase (Yt blood group))
- AGTR1 (angiotensin II receptor type 1)
- ANXA5 (annexin A5)
- AQP1 (aquaporin 1 (Colton blood group))
- ART4 (ADP-ribosyltransferase 4 (inactive) (Dombrock blood group))
- BSG (basigin (Ok blood group))
- CD34 (CD34 molecule)
- CD55 (CD55 molecule (Cromer blood group))
- CD58 (CD58 molecule)
- CD99 (CD99 molecule (Xg blood group))
- CNP (2',3'-cyclic nucleotide 3' phosphodiesterase)
- CXADR (CXADR cell adhesion molecule)
- ENTPD2 (ectonucleoside triphosphate diphosphohydrolase 2)
- EPOR (erythropoietin receptor)
- ERMAP (erythroblast membrane associated protein (Scianna blood group))
- FLOT2 (flotillin 2)
- G6PD (glucose-6-phosphate dehydrogenase)
- GYPA (glycophorin A (MNS blood group))
- GYPB (glycophorin B (MNS blood group))
- HBB (hemoglobin subunit beta)
- IGF1R (insulin like growth factor 1 receptor)
- INSR (insulin receptor)
- ITGA4 (integrin subunit alpha 4)
- KCNN4 (potassium calcium-activated channel subfamily N member 4)
- KDR (kinase insert domain receptor)
- KIT (KIT proto-oncogene, receptor tyrosine kinase)
- LEPR (leptin receptor)
- LYN (LYN proto-oncogene, Src family tyrosine kinase)
- MTHFR (methylenetetrahydrofolate reductase)
- P2RX7 (purinergic receptor P2X 7)
- P2RY1 (purinergic receptor P2Y1)
- P2RY13 (purinergic receptor P2Y13)
- PDE2A (phosphodiesterase 2A)
- PDE3B (phosphodiesterase 3B)
- PODXL (podocalyxin like)
- RALBP1 (ralA binding protein 1)
- RHCE (Rh blood group CcEe antigens)
- RHD (Rh blood group D antigen)
- SEMA7A (semaphorin 7A (JohnMiltonHagen blood group))
- SLC12A7 (solute carrier family 12 member 7)
- SLC4A1 (solute carrier family 4 member 1 (Diego blood group))
- STOM (stomatin)
- SYK (spleen associated tyrosine kinase)
- TFRC (transferrin receptor)
- TSHR (thyroid stimulating hormone receptor)
- VPS13A (vacuolar protein sorting 13 homolog A)
- XK (X-linked Kx blood group antigen, Kell and VPS13A binding protein)

Set: Proerythroblast -> Erythrocyte Surface Expression Markers
